Organism: Saccharomyces cerevisiae S288C
Source: Gene Ontology annotations
Aspect: cellular component
Evidence codes: IBA biological aspect of ancestor; IEA electronic annotation; IPI physical interaction

Genes annotated directly (12):
- MTR3: part of, IPI PMID:19046973; IPI PMID:23376952
- RRP42: part of, IPI PMID:19046973; IPI PMID:23376952
- RRP43: part of, IPI PMID:19046973; IPI PMID:23376952
- RRP46: part of, IPI PMID:19046973; IPI PMID:23376952
- DIS3: part of, IPI PMID:19046973; IPI PMID:23376952
- SKI6: part of, IPI PMID:19046973; IPI PMID:23376952
- RRP6: part of, IPI PMID:23376952
- RRP40: part of, IPI PMID:19046973; IPI PMID:23376952; IEA
- CSL4: part of, IPI PMID:19046973; IPI PMID:23376952; IEA
- RRP45: part of, IPI PMID:19046973; IPI PMID:23376952; IEA
- LRP1 (Lrp1p): part of, IBA
- RRP4: part of, IPI PMID:19046973; IPI PMID:23376952; IEA

Further genes annotated to more specific terms (1):
NOP53

GO term: exosome (RNase complex)
A ribonuclease complex that has 3-prime to 5-prime exoribonuclease activity and possibly endoribonuclease activity, producing 5-prime-phosphomonoesters. Participates in a multitude of cellular RNA processing and degradation events preventing nuclear export and/or translation of aberrant RNAs. Restricted to processing linear and circular single-stranded RNAs (ssRNA) only. RNAs with complex secondary structures may have to be unwound or pre-processed by co-factors prior to entering the complex, esp if the 3-prime end is structured.
Identifier: GO:0000178
Synonyms: exosome (ribonucleasease complex); exosome multienzyme ribonuclease complex
Parent terms: is a exoribonuclease complex; part of intracellular anatomical structure
Child terms with annotated genes: nuclear exosome (RNase complex) (12); cytoplasmic exosome (RNase complex) (10)
